PROKR2 (Homo sapiens): relations recorded in MSigDB transcription factor motif sets

PROKR2 has its expression controlled by CEBPG; MEF2A; POU2F1.